Disease: muscular dystrophy-dystroglycanopathy type B1
Species: Xenopus tropicalis
Database: Alliance of Genome Resources disease annotations
Description: A congenital muscular dystrophy characterized by muscle weakness, cognitive impairment and brain abnormalities and has material basis in mutation to the POMT1 gene that encodes O-mannosyltransferase.
Identifier: DOID:0050588
Synonyms: CMD due to dystroglycanopathy; congenital muscular dystrophy-dystroglycanopathy with impaired intellectual development, type B1; congenital muscular dystrophy, POMT1-related; MDDGB1; MUSCULAR DYSTROPHY-DYSTROGLYCANOPATHY (CONGENITAL WITH IMPAIRED INTELLECTUAL DEVELOPMENT), TYPE B, 1; muscular dystrophy-dystroglycanopathy (congenital with impaired intellectual impairment), type B, 1
Parent terms: is a autosomal recessive disease; is a muscular dystrophy-dystroglycanopathy type B; is a intellectual disability
Evidence codes: IEA electronic annotation

Associated genes (8):
- b4gat1 (beta-1,4-glucuronyltransferase 1): implicated via orthology, IEA based on B4gat1 (Mmu)
- dag1 (dystroglycan 1): implicated via orthology, IEA based on dag1 (Dre)
- fkrp (fukutin related protein): implicated via orthology, IEA based on Fkrp (Mmu), fkrp (Dre)
- fktn (fukutin): implicated via orthology, IEA based on Fktn (Mmu)
- inpp5k (inositol polyphosphate-5-phosphatase K): implicated via orthology, IEA based on inpp5ka (Dre)
- large1 (LARGE xylosyl- and glucuronyltransferase 1): implicated via orthology, IEA based on Large1 (Mmu)
- pomgnt1 (protein O-linked mannose N-acetylglucosaminyltransferase 1 (beta 1,2-)): implicated via orthology, IEA based on Pomgnt1 (Mmu)
- pomt1 (protein-O-mannosyltransferase 1): implicated via orthology, IEA based on POMT1 (Hsa), Pomt1 (Mmu)
